GO term: protein serine kinase activity
Species: Rattus norvegicus
Database: Gene Ontology annotations
Description: Catalysis of the reactions: ATP + protein serine = ADP + protein serine phosphate.
Identifier: GO:0106310
Synonyms: protein-serine kinase activity
Parent terms: is a protein kinase activity
Aspect: molecular function
Evidence codes: EXP inferred from experiment; IDA direct assay; IEA electronic annotation; IMP mutant phenotype; ISO sequence orthology; ISS sequence or structural similarity

Genes annotated directly (34):
- Camk1 (calcium/calmodulin-dependent protein kinase I): enables, EXP PMID:8631893; EXP PMID:8702851; IEA
- Camk2a (calcium/calmodulin-dependent protein kinase II alpha): enables, EXP PMID:11972023; ISS; IEA; ISO
- Camk2b (calcium/calmodulin-dependent protein kinase II beta): enables, EXP PMID:11972023; IEA; ISO
- Cdc42bpa (CDC42 binding protein kinase alpha): enables, EXP PMID:9418861; IEA; ISO
- Cdk16 (cyclin-dependent kinase 16): enables, EXP PMID:16461345; IEA; ISO
- Cdk2 (cyclin dependent kinase 2): enables, EXP PMID:10542199; IEA; ISO
- Cilk1 (ciliogenesis associated kinase 1): enables, EXP PMID:8570168; IEA; ISO
- Csnk1d (casein kinase 1, delta): enables, EXP PMID:15961172; IEA; ISO
- Csnk2a1 (casein kinase 2 alpha 1): enables, EXP PMID:19330005; IEA; ISO
- Dapk3 (death-associated protein kinase 3): enables, EXP PMID:10602480; EXP PMID:11384979; EXP PMID:15096528; EXP PMID:9840928; 2 more
- Dyrk1a (dual specificity tyrosine phosphorylation regulated kinase 1A): enables, EXP PMID:22998443; IEA; ISO
- Eif2ak3 (eukaryotic translation initiation factor 2 alpha kinase 3): enables, EXP PMID:10026192; EXP PMID:9819435; IEA; ISO
- Map2k7 (mitogen activated protein kinase kinase 7): enables, EXP PMID:10051439; IEA; ISO
- Mapk1 (mitogen activated protein kinase 1): enables, IMP PMID:29959233; ISS; IEA; ISO
- Mapk3 (mitogen activated protein kinase 3): enables, IMP PMID:29959233; IEA; ISO
- Mapk8 (mitogen-activated protein kinase 8): enables, EXP PMID:11121042; EXP PMID:16618812; EXP PMID:21297631; EXP PMID:9516415; 2 more
- Mapk9 (mitogen-activated protein kinase 9): enables, EXP PMID:10856240; IEA; ISO
- Mark1 (microtubule affinity regulating kinase 1): enables, EXP PMID:9108484; IEA; ISO
- Mos (MOS proto-oncogene, serine/threonine kinase): enables, IDA PMID:9001211; IEA
- Mtor (mechanistic target of rapamycin kinase): enables, EXP PMID:9465032; IEA; ISO
- Nek7 (NIMA-related kinase 7): enables, EXP PMID:11516946; IEA; ISO
- Nuak2 (NUAK family kinase 2): enables, EXP PMID:11284715; EXP PMID:15893879; IEA; ISO
- Oxsr1 (oxidative stress responsive kinase 1): enables, ISS; ISO
- Pak1 (p21 (RAC1) activated kinase 1): enables, EXP PMID:9032240; IEA; ISO
- Pkn1 (protein kinase N1): enables, EXP PMID:8051089; IEA
- Prkaa1 (protein kinase AMP-activated catalytic subunit alpha 1): enables, EXP PMID:2369897; EXP PMID:9029219; IEA; ISO
- Prkaa2 (protein kinase AMP-activated catalytic subunit alpha 2): enables, EXP PMID:2369897; EXP PMID:9029219; IEA; ISO
- Prkcz (protein kinase C, zeta): enables, EXP PMID:8378304; IEA; ISO
- Prkg2 (protein kinase cGMP-dependent 2): enables, EXP PMID:18031684; ISS; IEA; ISO
- Rps6kb1 (ribosomal protein S6 kinase B1): enables, EXP PMID:12183455; EXP PMID:8524831; IEA; ISO
- Sik1 (salt-inducible kinase 1): enables, EXP PMID:17939993; IEA; ISO
- Snrk (SNF related kinase): enables, EXP PMID:8654423; IEA; ISO
- Stk17b (serine/threonine kinase 17b): enables, EXP PMID:11481038; IEA
- Wnk1 (WNK lysine deficient protein kinase 1): enables, EXP PMID:10828064; EXP PMID:12374799; EXP PMID:24803536; IEA; 1 more

Genes annotated directly: enables, ISO (61):
Ksr2, Mok, Mast3, Tlk2, Cdk15, Pik3cg, Ksr1, Chek2, Stk26, Rps6ka3, Riok1, Lats1, Map4k1, Cdc7, Tp53rka, Wnk3, Dapk2, Stk4, Fastk, Ulk1, Alpk1, Nim1k, Mapk11, Pskh1, Stk33,
Vrk3, Nek9, Prkdc, Trpm6, Cdk11bl1, Obscn, Fam20c, Tssk4, Ttbk2, Vrk1, Atr, Map2k3, Hipk2, Nek11, Bmp2k, Map4k2, Ttbk1, Stk38, Lats2, Sik3, Mast2, Riok2, Lmtk3, Nek1, Vrk2,
Cdc42bpg, Clk1, Ttk, Tlk1, Nek4, Braf, Ern2, Tnik, Map4k4, Ciita, Haspin

Genes annotated directly: enables, IEA; ISO (52):
Akt1, Atm, Bckdk, Camk2g, Cdk4, Csnk1a1, Csnk1e, Csnk2a2, Dyrk1b, Ern1, Lrrk2, Mak, Map3k11, Map3k13, Map3k15, Map3k20, Map3k5, Map3k6, Map4k5, Mapk12, Mapk14, Mink1, Mknk1, Mknk2, Nek6,
Pak4, Pdpk1, Pikfyve, Pim1, Prkacb, Prkch, Prkcq, Prkd1, Prkd2, Raf1, Riok3, Ripk1, Ripk2, Ripk4, Rps6ka4, Rps6ka5, Sik2, Srpk1, Srpk2, Stk10, Stk11, Tbk1, Tnk2, Tssk1b, Tssk2,
Tssk3, Tssk6

Genes annotated directly: enables, IEA (80):
Tesk2 Map3k1 Sgk1 Nek8 Camkk2 Sbk1 Hipk4 Cdk20 Plk2 Trio Prkd3 Rps6ka1 Pak5 Csnk1g2 Speg Uhmk1 Camk1g Brsk1 Hipk3 Pnck Sbk2 Clk3 Araf Csnk1g3 Gak
Mapk15 Stk16 Cdkl1 Kalrn Brsk2 Map2k5 Dclk1 Slk Aak1 Phkg1 Mark4 Mapk4 Cdk10 Sgk3 Map3k21 Mapk10 Pik3r4 Mapk13 Taok1 Dstyk Cdk17 Sgk2 Prkci Eif2ak2 Akt3
Cdkl3 Cdk12 Map3k8 Plk3 Ulk3 Pik3ca Prkcg Map3k9 Dclk2 Stk24 Taok2 Pim3 Cdkl2 Pkn2 Tesk1 Mapkapk3 Cdk5 Pim2 Smok Pak3 Cdk18 Mapk6 Rock2 Csnk1g1 Taok3
Camk4 Map3k10 Camkk1 Stk40 Map2k1

Genes annotated directly: enables, ISS; IEA (7):
Akt2 Cdc42bpb Hipk1 Mast1 Prkca Prpf4b Wnk4

Genes annotated directly: enables, ISS; IEA; ISO (44):
Aurka, Aurkb, Bcr, Camk2d, Cask, Cdk1, Cdk11b, Cdk7, Cdk9, Chek1, Cit, Dyrk3, Eif2ak1, Eif2ak4, Gsk3a, Gsk3b, Ikbkb, Limk1, Limk2, Map2k2, Map3k12, Map3k7, Map4k3, Mark2, Mark3,
Nlk, Nme1, Nme7, Pak2, Pgk1, Pik3cb, Pink1, Plk1, Plk4, Prkaca, Prkcb, Prkcd, Prkce, Ripk3, Rock1, Stk3, Stk39, Tnni3k, Trpm7
